GTEx Prostate 20-29 vs 50-59
Homo sapiens, Enrichr library GTEx Aging Signatures 2021

Set type: genes differentially expressed between older and younger samples
Resource: https://gtexportal.org/

Up-regulated or higher (250):
SLC46A2, CCL11, SFTA1P, OLFM4, H3C4, GAS2L2, HBB, PI3, MARCO, GPR15LG, H2BC7, LRRC2, FCRLA, FLJ16779, FCER2, RGS13, PRG4, LINC02422, WDR72, MTHFD2P1, MUC19, UNC5B-AS1, LINC02009, PTCHD4, HBA1,
MS4A1, ALKAL1, LINC00163, H4C2, MAG, FOSB, CXCL3, PTGFR, CSF3, PIGR, PPP1R1C, GDPD4, NUTM2E, HES5, SSTR3, PROM1, LINC01638, C2CD4B, RPL17P50, FCRL2, H2BC18, HDC, FOS, MMP23B, H4C5,
BMP5, SEZ6L, TUBAP13, ADAMTS14, FCGR3B, HSD17B2, LUCAT1, SNORD14E, H2AC9P, STAP1, FGF14, LY6D, LOC100130587, LOC100130331, IGF2-AS, NKAIN4, OSTN, VGLL1, SACK1A, GATA6, TMPRSS11A, LIF, RPS16P4, TMEM213, H1-4,
MEIS1-AS2, NOL4, SCGB3A1, LINC01426, CRYGD, EPIST, SACK1D, NTSR1, PCA3, CHI3L2, IER5L, MAFA, HBM, BHLHE40, GSDMC, SULT1E1, JCHAIN, SDR16C5, PPDPFL, NR4A2, GPR15, SMCO2, MSLN, TBX5-AS1, LOC730338,
GATA6-AS1, CT45A11P, VSTM2B, HKDC1, BLK, TNFSF14, RPSAP36, GDF15, TRIM31, PTPRH, TMEM45B, HCAR3, SPSB4, LINC00574, ADCY8, BIRC7, IGDCC3, LINC02251, GFAP, MS4A2, UPK1B, TNFAIP6, PADI1, TREM1, CYP24A1,
POU1F1, CCL17, TCN1, BMP3, MMD2, NR4A3, ATP6V0CP4, FCN1, IGF2BP2, PANX3, LOC102724323, ATP6V0A4, SPX, RASAL1, PITX2, HMGA2, CD79A, HBA2, CLEC18C, ATP6V0D2, IRX1, ATF3, EXOC3L4, GNG8, DHRS2,
LINC00525, TEX11, FAM30A, LOC100506178, MICOS10-DT, HAPLN1, RBBP8P1, APOBEC3A, CXCL8, CAPN8, LOC401463, ADGRF1, WFDC5, IVL, H19, HSPA1B, PADI3, CFHR3, MMP13, LOC100421336, B3GNT3, ABCB11, RGS16, RPL32P32, H1-3,
SLC66A1LP, GPRC5A, BRINP2, B3GALT5, LOC105375166, AKR1B10, RGR, FAM133A, LINC02889, LINC01343, CT75, ATP6V1G3, HMGA2-AS1, MGAM2, UGT1A8, WNT7A, LINC01276, MROH2A, LTF, CDK15, LINC00311, VCAN, MEOX2, BPIFB1, PCDH8,
GIRGL, FBP2, UPK2, H2BC9, KLHDC8A, SLCO1B3, HSPB3, CXCR2, C10orf71, FCRL5, MEP1B, FOXI1, EGFL6, LOC574538, SPIB, TMEM229A, MUC16, LCE1C, CCL20, MYEOV, RHOV, LRRC3B, LINC00563, HBD, KCNH5,
TBX5, GABRP, PTX3, CD70, H2BC14, TMPRSS4, ANXA8, H2AC7, TNFRSF17, RPL5P2, SLC2A3, LOC102724428, RPL10AP7, UBD, TRPA1, MCEMP1, IL20RB, MUC4, CYP21A1P, MYMX, DMBT1, FAM138B, EGOT, PNLDC1, FGF14-IT1

Down-regulated or lower (250):
ACP3, ADGB, ADM2, ALOX15B, AMTN, ANKRD20A8P, ANO7, AOC1, AOX2P, APOF, ATP2C2, ATP2C2-AS1, AZGP1, AZGP1P1, AZGP1P2, BEST3, BHLHA15, C22orf42, CAMP, CAPZA3, CARTPT, CBLN1, CD177, CHRM1, CHRNA2,
CLDN34, CLGN, COL22A1, COL26A1, CPLX3, CPNE4, CPNE6, CPSF1P1, CRNN, CRYBA2, CST4, CTAGE15, CTCFL, CUX2, CWH43, CYP3A43, CYP4F2, CYP4F22, CYP4F30P, DACT2, DEFB132, DGKK, DIPK1C, DNAJC5G, DUX4L27,
ELAPOR1, ENPP3, FAM237B, FATE1, FBN3, FEV, FGL1, FOLH1, FOXA2, GABRB2, GABRG3, GABRQ, GAL, GBA3, GHRHR, GKN1, GKN2, GMNC, GNMT, GP2, GRK3-AS1, GRP, GSTT3P, HGD, HHLA2,
HISLA, HTR2C, IHH, IL31RA, ITIH6, KCNC2, KCNH6, KIAA1210, KIF1A, KLK1, KLK15, KLK2, KLK3, KLK4, KLKP1, KRTAP13-2, LGSN, LHFPL3, LINC00160, LINC00923, LINC00964, LINC01093, LINC01095, LINC01310, LINC01345,
LINC01398, LINC01783, LINC01805, LINC01864, LINC01926, LINC01954, LINC02266, LINC02326, LINC02418, LINC02560, LINC03041, LIX1, LMAN1L, LMNTD1, LOC100128334, LOC100288097, LOC100421620, LOC100422263, LOC100507336, LOC101929237, LOC101929563, LOC101929572, LOC101929719, LOC101929759, LOC102724560,
LOC105370854, LOC105372441, LOC105373352, LOC105375431, LOC158434, LOC340268, LOC440910, LOC441179, LOC442497, LRRC26, LRRC9, LYPD8, MAGEB17, MSMB, MTAPP2, MUC12, MUC17, MUC3A, MUC7, MYBPC1, NEFH, NEFHP1, NKX3-1, NLRP13, NOS1,
NPIPB15, NPY, NWD1, NXPE1, NXPE4, NXPH4, OPRK1, OR10H1, OR14I1, OR2A4, OR2W5, OR4F2P, OR51E1, OR51E2, OR7A5, OR7C1, OR7E117P, P3H2-AS1, PABPC1L2A, PABPC1L2B, PCAT4, PCK1, PDE11A-AS1, PDILT, PEBP4,
PERCC1, PGC, PGLYRP2, POTEG, POTEH, POTEM, PPM1K-DT, PRL, PRM2, PROK1, PRSS21, PTCRA, RAB3B, RAB6D, REG4, RFPL1, RFPL2, RN7SL12P, RNF126P1, RNF151, RNF225, RNU6-844P, ROSSALIND, RP1L1, RPE65,
RPL34P24, SCGB1D2, SCML2P1, SELENOV, SEMG2, SERTM2, SFTPA2, SFTPB, SFTPC, SLC15A1, SLC22A10, SLC23A1, SLC26A3, SLC30A10, SLC45A3, SLC5A4-AS1, SLC6A19, SLC9A2, SLC9A3P3, SLCO5A1, SMIM28, SNX22, SPAG6, SPRR2A, ST8SIA2,
SULT1C3, SYNGR4, SYT13, SYT7, TARDBPP2, TBX22, TCP11, TDRD5, TENM1, TMEM121B, TP73, TRG-AS1, TRPM8, TRPV6, TSPAN8, TUBA3E, UBTFL9, UNC5D, UTS2, VDAC1P11, WASF5P, WIF1, WNT3A, WNT8B, ZAN
